ZNF253 (zinc finger protein 253)
Homo sapiens, ChEA3 tissue library, all tissues

Content: genes co-expressed with the factor in samples of this tissue

Co-expressed genes (300):
SRP9, PTBP2, CXADR, ZNF826P, ZNF714, RO60, CBX5, MORF4L1, ZNF286A, ZNF121, MRPL42, UBE2V2, EIF4E, ENAH, ZNF286B, TMSB15A, ZNF891, CRIPTO3, ZNF738, SUGT1, HMGB1, GLB1L3, MTF2, THUMPD1, FNBP1L,
BTF3L4, TERF1, ZFP42, CALM2, MLLT11, SOX11, BRD3, NANOG, GSTA4, EIF4EP2, DNMT3A, AASS, RBBP4, ZNF570, DLX6, SNRPN, TET1, ZNF568, WSB1, PAFAH1B2, ZNF724, MSH2, C17orf75, STYX, CHD7,
KLHL28, SLC16A14, L1TD1, HMGN3, CBR4, MARCHF6, HDAC2, ZNF93, WNK3, ABCB7, ZNF790, TCF23, HELLS, NREP, PSPHP1, ZNF626, SLC39A10, RP11-33B1.1, RANBP17, HNRNPDL, CCDC90B, SOX4, STMN1, DCUN1D1, KLHL7,
RCHY1, FAM171B, INO80D, ASB3, ZNF195, NR6A1, ZNF260, ORC3, ZDHHC15, TRIM59, SUMO1, RP11-307A17.2, SUMO2, ZNF674, ZNF382, ZNF300, SKP1, RCN2, DPYSL2, SKIL, LRRC49, ZNF770, KLHL9, TMEM41B, SSBP2,
ZNF709, DTWD1, PPIP5K2, SCAI, AKAP5, PCDHA10, CSNK1A1, VBP1, FBXO3, AEBP2, CHRNB4, TLK1, C2orf92, AC022182.2, NAA15, PSPH, TSPYL1, IFT81, ZNF814, RP11-217O12.1, MOB4, AP006285.1, AP006285.2, ZNF84, EIF1B,
BAG4, SINHCAF, PAIP2, ZNF442, PCDHB2, DPH6, SRP14, CTC-281F24.3, ZNF793, ZNF788P, RBBP4P1, PCDHGA8, PSMC6, ZNF85, CTD-3006G17.2, USP44, ZNF737, SKA2, CD200, RP5-1000K24.2, PFN2, ZNF649, FZD3, HAUS1, ZNF430,
SRSF3, DNAJC18, GTF2E1, ZNF585A, AL365202.1, ZC4H2, SRP19, C6orf62, SPATA6L, N4BP2, ZNF486, CLHC1, ACOXL, CD24, RRP15, RP4-635E18.9, SRSF6, ICE2, AMN1, ARL17B, PCDHA9, GDAP1, BEX1, CCDC138, PCDH11Y,
AASDHPPT, LSM12, LDHB, CASP2, PAAF1, ZNF519, DRAXIN, RAD54L2, NUDT15, TRMT10B, PDE6A, AP4S1, FKBP3, THAP5, ZNF555, ORC4, FLVCR1, GABRB3, ANAPC13, LIN7C, PAPOLG, TUBA1A, DDX5, OLA1P3, WDR48,
ZNF100, MBIP, POU5F2, LINC02210, SRSF10, SCG3, HSF2, AC110926.4, ZNF483, TMEM33, PRR4, AC016712.1, RP11-646I6.3, SGCB, ZNF708, C18orf32, RIC3, ATRX, JAKMIP2, ZNF675, TMEM105, RPGRIP1L, ZNF138, UBE2Q2P2, TADA1,
USHBP1, HDIP1, H3-3B, ZNF730, EFNA5, ZNF426, MAPK10, ZNF273, ZNF43, CEACAM22P, RNFT2, RPL3P2, JKAMP, ZNF8, VASH2, NASP, MPHOSPH9, ZNF566, DAAM1, CTD-2554C21.2, CTC-359D24.3, ZBTB8B, ZNF605, UBE2N, ZNF397,
DNTTIP2, CRIPTO, MMS22L, XRCC2, YWHAQP5, CNOT7, HMGB3, IZUMO2, PCDHB13, FAM217B, ZNF124, RP11-428G5.7, ZNF850, YWHAQ, C18orf54, TMEM209, RGS17, SLC36A2, BCAT1, ZNF880, CFAP92, TMEM213, PHIP, ACAT2, HNRNPH1,
RSPRY1, SUPT20H, TMEM170A, ZNF141, ZNF540, ZNF385C, ZNF620, MARVELD2, ZKSCAN7, MPLKIP, KIFAP3, HTN1, JADE1, SERF1A, PTGR2, UBA6, GET1, ZFAND6, XPNPEP3, GAN, RP1-34L19.1, NUP43, C12orf76, DYNC2LI1, SMARCE1
